Left ventricular diastolic dysfunction
Homo sapiens, Human Phenotype Ontology gene annotations

Abnormal function of the left ventricule during left ventricular relaxation and filling.

Identifier: HP:0025168
Parent terms: is a Abnormal left ventricular function

Genes with this phenotype in their diseases (7):
- ALPK3 (alpha kinase 3): cardiomyopathy, familial hypertrophic 27 (OMIM:618052, 1/1)
- ZMPSTE24 (zinc metallopeptidase STE24): Hutchinson-Gilford progeria syndrome (ORPHA:740, frequent)
- FLNC (filamin C): Muscle filaminopathy (ORPHA:171445, occasional)
- ADAMTS19 (ADAM metallopeptidase with thrombospondin type 1 motif 19): cardiac valvular dysplasia 2 (OMIM:620067, 1/4)
- LMNA (lamin A/C): Hutchinson-Gilford progeria syndrome (ORPHA:740, frequent)
- PRDM16 (PR/SET domain 16): left ventricular noncompaction 8 (OMIM:615373, 1/3)
- HMGCR (3-hydroxy-3-methylglutaryl-CoA reductase): muscular dystrophy, limb-girdle, autosomal recessive 28 (OMIM:620375, 1/4)
